SATB2-associated syndrome due to a chromosomal rearrangement
Homo sapiens, Orphanet rare diseases and associated genes

Identifier: ORPHA:251028
Parent terms: is a SATB2-associated syndrome; is a Partial deletion of the long arm of chromosome 2 syndrome

Associated genes (1):
- SATB2 (SATB homeobox 2): role in the phenotype, PMID:19668335 PMID:21343628
